Organism: Candida tropicalis MYA-3404
Source: Gene Ontology annotations
Aspect: biological process
Evidence codes: IEA electronic annotation

Genes annotated directly (3):
- SHM1: acts upstream of or within, IEA
- SHM2: acts upstream of or within, IEA
- GCV2: acts upstream of or within, IEA

Further genes annotated to more specific terms (3):
- GCV3
- GCV1
- DFR1 (dihydrofolate reductase)

GO term: glycine metabolic process
The chemical reactions and pathways involving glycine, aminoethanoic acid.
Identifier: GO:0006544
Synonyms: glycine metabolism
Parent terms: is a proteinogenic amino acid metabolic process
Child terms with annotated genes: glycine biosynthetic process (1); glycine catabolic process (3)
